Gene list: PMC7642822 F8
Species: Homo sapiens
Database: Enrichr library PFOCR Pathways 2023
Study: PMC7642822
Set type: genes read from a pathway figure of a published paper
Resource: https://pfocr.wikipathways.org/

Genes (21):
ADD1 BAX CCNA2 CCND1 CD14 CLU FASN ITGB1 KRT19 MAP2K1 MUC1 NFKBIA PARVA PDCD4 PHB1 PXN RB1 RPA1 SVIL TYMS XPO1
